# 19112599-Table2b

Organism: Homo sapiens
Source: Harmonizome dataset GeneSigDB Published Gene Signatures
Set type: PubMedID
Association: gene-PubMedID associations by PubMedID of publication reporting gene signature
Measurement: association by data aggregation

Genes (13):
- CD79B (CD79b molecule)
- EPHA3 (EPH receptor A3)
- ART4 (ADP-ribosyltransferase 4 (inactive) (Dombrock blood group))
- GP1BA (glycoprotein Ib platelet subunit alpha)
- NTS (neurotensin)
- DNASE1L3 (deoxyribonuclease 1L3)
- FOXF1 (forkhead box F1)
- PAX5 (paired box 5)
- FOXG1 (forkhead box G1)
- COL4A4 (collagen type IV alpha 4 chain)
- CCL21 (C-C motif chemokine ligand 21)
- CCDC102B (coiled-coil domain containing 102B)
- C7 (complement C7)

Study: PMID:19112599
Link: http://genesigdb.org/genesigdb/signaturedetail.jsp?signatureId=19112599-Table2b
